# perinuclear endoplasmic reticulum membrane

Organism: Danio rerio
Source: Gene Ontology annotations
Aspect: cellular component
Evidence codes: ISS sequence or structural similarity

The membrane of the perinuclear endoplasmic reticulum, which is the portion of endoplasmic reticulum, the intracellular network of tubules and cisternae, that occurs near the nucleus.

Genes annotated directly (1):
- dgat2 (diacylglycerol O-acyltransferase 2): located in, ISS

Identifier: GO:1990578
Synonyms: perinuclear ER membrane
Parent terms: is a organelle membrane; part of endoplasmic reticulum membrane; part of perinuclear endoplasmic reticulum
